ANXA7
Homo sapiens, miEAA, NPInter mature

microRNAs (25):
- hsa-miR-187-3p
- hsa-miR-6893-3p
- hsa-miR-300
- hsa-miR-655-3p
- hsa-miR-324-3p
- hsa-miR-370-3p
- hsa-miR-362-5p
- hsa-miR-138-2-3p
- hsa-miR-542-3p
- hsa-miR-331-3p
- hsa-miR-665
- hsa-miR-136-3p
- hsa-miR-3064-3p
- hsa-miR-493-5p
- hsa-miR-487b-3p
- hsa-miR-33a-3p
- hsa-miR-500b-5p
- hsa-miR-6504-3p
- hsa-miR-381-3p
- hsa-miR-33b-3p
- hsa-miR-125a-3p
- hsa-miR-216a-3p
- hsa-miR-374c-5p
- hsa-miR-9-5p
- hsa-miR-491-3p
